# central nucleus of the inferior colliculus

Organism: Mus musculus
Source: Enrichr library Allen Brain Atlas
Set type: genes expressed above or below the brain average in a brain structure
Resource: http://www.brain-map.org/

Up-regulated or higher (301):
Ppp1r35, Ptprm, Zfp526, Trim29, Elmod2, Nipa2, Irx1, Senp7, Rtkn2, Lims2, Nup35, Pcdh7, Tec, Sema7a, Galnt4, Wdfy1, Tpbg, Pigv, Casq2, Kcnh5, Nfkb2, Tle2, Depdc1a, Sp1, Chst3,
Slc47a1, Ambn, Sharpin, Sox17, Atp7b, Smad6, Catsperb, Atxn1, Tbc1d25, Lrrk1, Prdm16, Or8i2, Otx2, Pfas, Ap1s2, Or10s1, Gpam, Fgd1, Sh2d4a, Slco2a1, Gas2, Acsbg1, Clpb, Megf11, Npr1,
Hcn1, ZNF226, Tfap2d, MRGPRX4, Ephb1, Gng13, Msrb3, Acbd7, Scarf2, Trim10, Dnmt3l, Gnb1l, Pvalb, Bdkrb1, Ccl1, Casp2, Rgr, Emb, Rora, Btn2a2, Stk24, Ube2e1, C19ORF40, Adgrg6, Meox1,
Fam180a, Kirrel1, Lmf1, Adam29, Ndst4, AIM1, C19ORF66, Cyth3, Pcsk6, Mmp27, Crybb2, Depdc1b, Pals2, Litaf, Fzd1, Krt16, Tacr2, Exd1, Or2c1, Shb, Xpnpep2, Prkag3, Odf1, Mmp20, Vezf1,
Vsig10, Crygc, Heatr5a, Slc2a9, Gbp2, Rasef, Smarcd3, Dennd4b, Anxa1, Acap1, Sema3b, Gli3, Cdkn3, Napsa, Kcnk5, Zfhx4, Invs, Zfhx3, Sema3f, Cst6, Adamts9, Rassf10, Pcdhb5, Actbl2, Hmgcll1,
Lrfn3, Tmem132c, Otoa, Chrna7, Taar6, Wbp2nl, Hepacam, Cebpe, Plcxd2, Gpatch2, Foxred2, Hyal4, Ripor3, Mei4, Or9q1, Itgb3bp, Prss27, Lcn6, Fam3b, Fxyd4, Spats1, Lrrc19, Pf4, Or1b1, Cavin1,
Trim50, Med1, Hpx, Fancc, Atm, Popdc2, Wnt3, Kitl, Lrrc3c, Cntn4, Dydc1, Sema6a, Prpf4, Tcf7l2, Rasgrp2, Gpr33, Edn2, Plac8l1, Sh3tc2, Atpsckmt, Spata25, Haus7, Pik3r3, Sox6, Lipc,
Kcnab3, Plk5, Coch, En1, Ubqln2, Il1rl1, Zfp462, Icmt, Upk3a, Pfkfb1, MGC50722, Ube2t, Angpt4, C3ORF62, Mab21l1, Polg2, Abraxas1, Pex7, Pramel13, Crip1, Zfp641, Smpdl3b, Wfdc9, Plin5, Vegfa,
Lrig3, Hjurp, Bpifb4, Yars2, Vax1, P2ry14, Rpp25, Sox14, Pdcl2, Adarb2, Adgre5, Palld, OR3A3, Mei1, Mcub, Kel, Phldb2, Gabrb2, Cst8, SLFN12L, Ppil4, Pyroxd2, TRIM6-TRIM34, Tmem179b, Naxe,
Gnat2, Has2, Cbln2, Jsrp1, Pacsin2, Birc3, Neto2, Myocd, Ccdc182, Casp8, Zfp503, Cxxc4, Cdc25c, Nat2, Sst, Ndst3, Pla2g4b, S100a14, Ankrd44, Plxna1, Ankrd34c, Kcnq4, Lrrc61, Zfp426, Tceal7,
Pygm, CXORF23, Prkd1, Pola1, Nherf4, Celsr1, Mrgprx3-ps, Asgr2, Kif2c, Ralgapa2, Col24a1, Irx2, Tigd2, Gins2, Adam17, L3mbtl4, Smc2, Klhl1, Gipc2, Vav2, Ttn, Plxdc1, Upk2, Slc2a2, Nectin4,
Cars1, Card11, Yeats4, Adcy7, Popdc3, Tnfrsf11a, Naa50, Ifna4, Gip, Minpp1, Col18a1, Cntn6, Adam12, Kat2b, C17ORF59, Rdm1, C7ORF62, Nsun3, Iqcf5, Dok2, Arhgap5, Crispld2, Apoh, Cntn5, Gin1,
Pim3

Down-regulated or lower (300):
Lox, Ybx1, Gtf3c2, Egln2, Arpc1a, Rps19, Sav1, Slc26a8, Ap4m1, Yap1, Aldh18a1, Bcat2, Fdps, Lrrc57, Snca, Eif3m, Cnot1, Pcgf6, Lmbrd1, Cmpk1, C1ORF35, Pnpla2, Bcl2l2, Setd5, Mgat1,
Cyp51, Retreg1, Col19a1, Morn4, Rab24, Proz, Snrnp27, Spcs2, Oma1, Use1, Fis1, Exosc2, Mmp17, Poc1a, Zfp42, Plbd1, Tle1, Vps28, Mrps12, Tmem9b, Top3b, Ube2a, Srbd1, Cfap68, Kcnj6,
Rab3b, Fdft1, Cdkn2c, Txndc5, Ssr3, B4galt3, Cdca7, Ppfia2, Tbck, Mpdz, Crh, Utrn, Snx10, Pcsk4, Rin2, Fabp3, Pnma2, Prr12, Rnf121, Rab27a, Mttp, Tmem175, Rpl18a, Ilf2, Trappc2l,
Kcnv2, Myl6b, Cdo1, Nrp2, Mrpl32, Tmem186, Arnt2, B3galnt1, Chchd5, C3ORF38, Bpifb1, Plod2, Nfu1, Pan3, Tmem205, Mms19, Lman2l, Lmo7, Tsen34, Tmlhe, Utp4, Tpm3, Gtf3c5, Ap3s1, Kcng3,
Eif2s1, Nab1, Cnot6l, Haus8, Abl2, Aspdh, Xpo7, Fgd2, Eif2b4, Mrps31, MZT2A, Terf1, Emilin2, Rnps1, Gpr85, Slc36a2, Azin1, Rpn1, Larp1, Ddx39a, Cbx5, Uggt2, Smc5, Sidt1, Tomm6,
Fam53a, Asb6, ZNF764, Eif2b2, UGT1A3, Hsd17b10, Trpc5, Homer2, Vma22, C19ORF43, Ilkap, Pfdn2, Tmbim6, Ascc2, Rps13, Sh3kbp1, Il34, C12ORF10, Tapbpl, Zfp410, Gtf2h2, Syt4, Pak2, Sltm, Tmed4,
Lgals12, Ormdl3, Ttl, Pcgf1, Rps21, Phf23, Camk1g, Cbr1, Vps37c, Polr2b, Rassf7, Exoc7, Zxdc, Marcksl1, Trmt5, Ppp2ca, Rexo2, Trhde, C19ORF60, Fgf3, Heatr1, Aimp2, Nol3, Epm2aip1, Hook3,
Eefsec, Cant1, Pcyox1, Dnaja4, Comt, Trappc5, Rtn4rl1, Adi1, Carm1, Sass6, Angel2, Gps1, Slit2, Prkag2, Rabl2, Trafd1, Osgin1, Mrm2, Paics, Ust, Wdr74, Mrpl20, Mthfr, Aldh16a1, Tars1,
Nucb2, Enox1, Cdc34, Evi2b, Trpc7, Noc2l, Pex5, Hbs1l, Fads1, Mab21l2, Trmt6, Ankmy2, Psmd3, Txndc11, Anapc4, Fxyd6, Arr3, C19ORF47, Pik3r4, Exosc6, Jmjd8, Mical2, Cox7a2, Actn4, Tmeff1,
Ikzf3, Rnf167, Kctd4, Hook2, Eef1b2, Thop1, Fjx1, Glo1, Riox2, Cacna2d3, Ipo13, Tmem53, Emd, ISY1-RAB43, Bbs7, Arf3, Smpd4, Cab39l, F2, Mpnd, Gls, Sec63, Dnajb4, Cspg5, Anln,
Cacnb1, Rad54l, Egr4, Syt17, Mrpl27, Entrep1, Tkt, Tarm1, Spryd4, Rpl22, SULT1C3, Mkln1, Gimap8, Cog2, Nle1, Galnt11, Dtnbp1, Fkbp3, C15ORF57, Lig1, Dync1li1, Arhgdig, Dcxr, Zdhhc5, Crim1,
Rps15, Adgrl2, Sema5a, C5ORF30, Kcne4, Dhx30, Mtif2, Myo5b, Cntn1, C1ORF85, Ift52, Acads, Abhd16a, Dhcr7, Atp11b, Ufsp1, Nhp2, Pecr, Sptlc1, Actg1, Tmem39b, HIST1H2BI, Arhgdia, Wdr47, Fbxo8
